Organism: Rattus norvegicus
Source: PANTHER Pathway, Enrichment Map gene sets
Note: members projected from human orthologs

Genes (60):
Adcy10, Cacna1a, Cacna1b, Cacna1e, Cacnb1, Gnai1, Gnai2, Gnai3, Gnb1, Gnb2, Gnb3, Gnb4, Gnb5, Gng10, Gng3, Gng5, Gng7, Gng8, Gngt2, Gria2, Gria3, Gria4, Grik1, Grik2, Grik3,
Grik4, Grik5, Grin1, Grin2a, Grin2b, Grin2c, Grin2d, Grm1, Grm4, Grm5, Grm6, Grm7, Grm8, Prkaca, Prkacb, Prkar1b, Prkar2a, Prkar2b, Prkx, Slc17a7, Slc1a1, Slc1a2, Slc1a3, Slc1a6, Slc1a7,
Snap23, Snap25, Snap29, Stx1a, Stx1b, Vamp1, Vamp2, Vamp3, Vamp8, Vti1a

Pathway: Metabotropic glutamate receptor group III pathway
Identifier: P00039
